Organism: Gallus gallus
Source: Gene Ontology annotations
Aspect: cellular component
Further genes annotated only to more specific terms: 1465
Evidence codes: IDA direct assay; ISS sequence or structural similarity

Genes annotated directly (2):
- CDC42: located in, ISS
- VIM (vimentin): located in, IDA PMID:25262821

GO term: cell projection
A prolongation or process extending from a cell, e.g. a flagellum or axon.
Identifier: GO:0042995
Synonyms: cellular projection
Parent terms: is a cellular anatomical structure
Child terms with annotated genes: plasma membrane bounded cell projection (1466); stereocilia tip-link density (1)
